Organism: Homo sapiens
Source: Harmonizome dataset GO Biological Process Annotations 2015
Set type: biological process

Genes (22):
FOXA2, ICE2, PRDX5, MTOR, ICE1, POLR3F, MAF1, BRCA1, AR, CHD8, ZNF76, ELL, ZC3H8, NAB2, POLR3C, POLR3G, TENM1, CEBPA, ZNF143, ERBB2, RPTOR, ZNF345

Gene set: regulation of transcription from rna polymerase iii promoter
Any process that modulates the frequency, rate or extent of transcription from an RNA ploymerase III promoter. (Gene Ontology, GO_0006359)
Link: http://amigo.geneontology.org/amigo/term/GO:0006359
